SSZ1
Saccharomyces cerevisiae, YeastEnrichr library PPI Hubs BioGRID 2018

Set type: interaction partners of the named gene

Genes (94):
- GCN5 (histone acetyltransferase GCN5)
- BRE5 (Bre5p)
- RPS13 (40S ribosomal protein uS15 RPS13)
- UBP3 (mRNA-binding ubiquitin-specific protease UBP3)
- BLM10 (proteasome activator BLM10)
- EFG1 (Efg1p)
- RVB2 (RuvB family ATP-dependent DNA helicase reptin)
- RPL11A (60S ribosomal protein uL5 RPL11A)
- RPS5 (40S ribosomal protein uS7 RPS5)
- TMA46 (translation machinery-associated protein TMA46)
- CCL1 (TFIIH complex kinase subunit CCL1)
- AMN1 (Amn1p)
- BUD14 (protein phosphatase regulator BUD14)
- SHP1 (protein phosphatase regulator SHP1)
- TIF4631 (translation initiation factor eIF4G)
- TGL5 (triacylglycerol lipase)
- CDC25 (Ras family guanine nucleotide exchange factor CDC25)
- RVB1 (RuvB family ATP-dependent DNA helicase pontin)
- KAE1 (tRNA N6-adenosine threonylcarbamoyltransferase)
- PRR1 (serine/threonine protein kinase PRR1)
- VID24 (glucose-induced degradation complex subunit VID24)
- RPS14B (40S ribosomal protein uS11 RPS14B)
- SAM50 (SAM complex subunit SAM50)
- ARC40 (Arc40p)
- RPS22A (40S ribosomal protein uS8 RPS22A)
- RPS3 (40S ribosomal protein uS3 RPS3)
- RBG1 (GTP-binding protein RBG1)
- INP51 (phosphoinositide 5-phosphatase INP51)
- RPS10A (40S ribosomal protein eS10 RPS10A)
- TMA108 (Tma108p)
- RPS7A (40S ribosomal protein eS7 RPS7A)
- SKI3 (SKI complex subunit tetratricopeptide repeat protein SKI3)
- RRP4 (exosome non-catalytic core subunit RRP4)
- GNP1 (glutamine permease GNP1)
- RAT1 (ssRNA exonuclease RAT1)
- RPL3 (60S ribosomal protein uL3 RPL3)
- YPT6 (Rab family GTPase YPT6)
- PMP1 (proteolipid ATPase)
- RPN11 (proteasome regulatory particle lid subunit RPN11)
- IES1 (Ies1p)
- RAI1 (decapping nuclease)
- CDC19 (pyruvate kinase CDC19)
- SSB2 (Hsp70 family ATPase SSB2)
- RPS4A (40S ribosomal protein eS4 RPS4A)
- MIS1 (trifunctional formate-tetrahydrofolate ligase/methenyltetrahydrofolate cyclohydrolase/methylenetetrahydrofolate dehydrogenase MIS1)
- RPS17B (40S ribosomal protein eS17 RPS17B)
- TAF5 (chromatin modification protein)
- FPR1 (peptidylprolyl isomerase FPR1)
- PRP6 (U4/U6-U5 snRNP complex subunit PRP6)
- RPN10 (proteasome regulatory particle base subunit RPN10)
- LYS4 (homoaconitate hydratase LYS4)
- RPL8A (60S ribosomal protein eL8 RPL8A)
- TAT1 (amino acid transporter TAT1)
- SPB4 (ATP-dependent RNA helicase SPB4)
- SBP1 (Sbp1p)
- MMS22 (Mms22p)
- RPL12A (60S ribosomal protein uL11 RPL12A)
- RPL27A (60S ribosomal protein eL27 RPL27A)
- YRB2 (Yrb2p)
- RPL15B (60S ribosomal protein eL15 RPL15B)
- HSP82 (Hsp90 family chaperone HSP82)
- PEX29 (Pex29p)
- ORM2 (sphingolipid homeostasis protein ORM2)
- ASC1 (40S ribosomal protein RACK1 ASC1)
- DHH1 (DExD/H-box ATP-dependent RNA helicase DHH1)
- HSC82 (Hsp90 family chaperone HSC82)
- TOM1 (E3 ubiquitin-protein ligase TOM1)
- RPS20 (40S ribosomal protein uS10 RPS20)
- SSB1 (Hsp70 family ATPase SSB1)
- VPS4 (AAA family ATPase VPS4)
- NGR1 (Ngr1p)
- SGF73 (deubiquitination module subunit SGF73)
- RLP7 (Rlp7p)
- SIR1 (Sir1p)
- PDR1 (drug-responsive transcription factor PDR1)
- SCP160 (Scp160p)
- ILS1 (isoleucine--tRNA ligase ILS1)
- GDE1 (glycerophosphocholine phosphodiesterase)
- KIN3 (serine/threonine protein kinase KIN3)
- BFR1 (Bfr1p)
- BEM2 (GTPase-activating protein BEM2)
- PUF3 (mRNA-binding protein PUF3)
- SWD3 (Swd3p)
- SUI1 (translation initiation factor eIF1)
- ATG42 (carboxypeptidase C)
- SPT7 (SAGA histone acetyltransferase complex subunit SPT7)
- BUD3 (Bud3p)
- UBC
- DIA2 (DNA-binding SCF ubiquitin ligase subunit DIA2)
- RPL10 (60S ribosomal protein uL16 RPL10)
- CDC14 (phosphoprotein phosphatase CDC14)
- SLX4 (Slx4p)
- IST3 (U2 snRNP complex subunit IST3)
- ZUO1 (zuotin)
